Factor: Abd-B (Abdominal B) (part 2 of 2)
Species: Drosophila melanogaster
Database: GTRD 18.06
Method: at least one ChIP-seq meta-cluster of the factor in the promoter, -1000 to +100 bp from the transcription start site

Bound genes, continued:
FBgn0266452, FBgn0267912, FBgn0284250, FBgn0285962, fbl, fbp, Fbw5, FBXO11, Fdh, Fdx2, Fem-1, fend, feo, Fer1HCH, Fer2LCH, Fer3HCH, Fgop2, Fib, Fibp, fidipidine, Fign, Fili, Fim, Fit2, Fitm,
fiz, Fkbp12, Fkbp14, Fkbp39, FLASH, fliI, fln, flr, flw, fmt, Fnta, Fntb, fog, foi, fok, for, foxo, Fpps, frc, FRG1, Frl, fru, fry, fs(1)h, fs(1)K10,
fs(1)N, fs(1)Yb, Fs(2)Ket, fsd, Fsn, ftz-f1, fu, Fuca, FucT6, Fur1, fwe, fy, fz3, G9a, GAA1, Gabat, Gadd45, Gale, galectin, Galk, Galphaf, Galphao, Galt, GalT1, GAPcenA,
Gapdh1, GAPsec, Gapvd1, garz, gas, Gas41, GatA, GatB, GatC, gb, Gbeta76C, Gbs-76A, GCC185, GCC88, GckIII, gcl, Gclm, gcm2, Gcn2, Gcn5, Gcna, GCS1, GCS2alpha, GCS2beta, Gdap1,
Gdh, Ge-1, gek, gem, Gem2, geminin, Gen, gfzf, GIIIspla2, Gint3, Gip, Git, Gk1, Gk2, GLaz, GlcAT-S, GlcT, Glg1, GlnRS, Glo1, GLS, glu, GluRS-m, Glut4EF, Glyat,
Glyp, GlyRS, GM130, Gmap, Gmd, GNBP3, Gnf1, goe, gol, Golgin104, Golgin245, Gorab, Gos28, Gp93, Gpat4, GPHR, Gpo1, Gprk1, Gr61a, Gr97a, GramD1B, grau, Grip128, Grip71, Grip75,
grk, grn, gro, Grp170, Grx3, Gs2, GstD11, GstD7, GstE12, GstE13, GstE3, GstE6, GstO1, GstT1, Gtpx, gudu, Gug, gukh, gus, gw, gwl, Gyc76C, Gyf, gzl, H15,
Hacd2, hang, Hasp, Haspin, Hat1, hay, HBS1, Hcs, hd, HDAC3, HDAC6, hdly, hdm, hebe, heca, Hecw, heix, Hel89B, Helz, Hem, HemK2, heph, her, HERC2, Herc4,
Hers, Hexim, Hez, hfp, Hgsnat, Hibch, Hinfp, HINT1, HIP, HIP-R, Hip1, Hip14, HIPP1, Hira, HisCl1, HisRS, HisT, hiw, HLH4C, Hmg-2, Hmgcl, Hmgcr, Hmgs, HmgZ, Hmu,
hng1, Ho, homer, hook, hop, Hou, HP1b, HP1D3csd, HP4, Hpf1, Hph, hpo, hppy, Hpr1, hpRNA:CR32205, hpRNA:CR32207, hpRNA:CR33940, HPS1, Hr3, Hr39, Hr78, Hrb87F, Hrd3, hrm, Hrs,
Hs2st, Hs6st, Hsc20, Hsdl2, Hsepi, Hsl, Hsp22, Hsp67Bc, Hsp68, Hsp70Ba, HSPC300, HtrA2, hts, htt, Hus1-like, HUWE1, Hyccin, Hyls1, Ibf1, Ibf2, IBIN, ICA69, Ice1, Ice2, icln,
ida, idc, Idgf1, Idgf2, Idgf3, Idh, Idh3a, Idh3b, Idh3g, if, ifc, Ifrd1, IFT43, IFT52, Ih, IleRS, Ilk, IM18, Iml1, Imp, ImpL2, inaF-D, inc, Incenp, indra,
Indy, Ing5, Ino80, insc, insv, IntS10, IntS11, IntS12, IntS3, IntS6, IntS8, Invadolysin, Inx5, IP3K1, IP3K2, IPIP, Ipk1, iPLA2-VIA, Ipo9, Ipp, Ir48c, Ir60b, Ir60e, Ir76a, Irbp,
Irbp18, Ire1, Irk1, Irp-1A, Irp-1B, Isha, Iswi, Itgbn, Itpr, ix, jagn, janA, janB, Jarid2, Jasper, jet, Jheh1, JhI-21, JhI-26, jigr1, JIL-1, jim, jing, JMJD4, JMJD5,
JMJD6, Jon25Bi, Josd, JTBR, jub, Jupiter, Jwa, Kap-alpha1, Kap-alpha3, Kap3, Karybeta3, Kat60, kat80, Kaz, kcc, KdelR, Kdm3, Kdm5, Keap1, Kebab, kel, key, Khc, Khc-73, Kif19A,
kin17, kkv, klar, KLHL18, Klp10A, Klp68D, Klp98A, klu, Kmn2, ko, KP78a, KP78b, Kpc1, Kr-h2, kra, kraken, kri, krimp, kst, kto, Ku80, kug, Kul, kuz, Kyat,
kz, l(1)10Bb, l(1)G0196, l(1)G0320, l(2)03659, l(2)05714, l(2)37Cb, l(2)37Cd, l(2)dtl, l(2)k01209, l(2)k05819, l(2)k09022, l(2)k09913, l(2)k10201, l(2)k14505, l(3)04053, l(3)05822, l(3)07882, l(3)72Dn, l(3)72Dp, l(3)73Ah, l(3)87Df, l(3)mbn, l(3)mbt, l(3)psg2,
L2HGDH, Lac, LamC, Lamtor1, Lamtor2, LanB1, LanB2, lark, Larp7, Las, lbe, ldbr, lds, lectin-24Db, lectin-28C, Lerp, Letm1, levy, Lhr, lilli, Lim1, Lime, LIMK1, lin, lin-52,
Liprin-alpha, Lipt1, Lis-1, LManI, lncRNA:CR30055, lncRNA:CR31044, lncRNA:CR31840, lncRNA:CR32027, lncRNA:CR32582, lncRNA:CR41257, lncRNA:CR42549, lncRNA:CR42657, lncRNA:CR42696, lncRNA:CR42746, lncRNA:CR42874, lncRNA:CR43174, lncRNA:CR43242, lncRNA:CR43256, lncRNA:CR43493, lncRNA:CR43496, lncRNA:CR43626, lncRNA:CR43643, lncRNA:CR43685, lncRNA:CR43704, lncRNA:CR43765,
lncRNA:CR43766, lncRNA:CR43771, lncRNA:CR43830, lncRNA:CR43855, lncRNA:CR43878, lncRNA:CR43881, lncRNA:CR43900, lncRNA:CR43907, lncRNA:CR43911, lncRNA:CR43945, lncRNA:CR43970, lncRNA:CR44016, lncRNA:CR44078, lncRNA:CR44097, lncRNA:CR44103, lncRNA:CR44127, lncRNA:CR44145, lncRNA:CR44164, lncRNA:CR44172, lncRNA:CR44218, lncRNA:CR44222, lncRNA:CR44284, lncRNA:CR44294, lncRNA:CR44302, lncRNA:CR44315,
lncRNA:CR44339, lncRNA:CR44410, lncRNA:CR44415, lncRNA:CR44440, lncRNA:CR44441, lncRNA:CR44471, lncRNA:CR44478, lncRNA:CR44499, lncRNA:CR44507, lncRNA:CR44517, lncRNA:CR44522, lncRNA:CR44530, lncRNA:CR44536, lncRNA:CR44545, lncRNA:CR44556, lncRNA:CR44571, lncRNA:CR44620, lncRNA:CR44632, lncRNA:CR44661, lncRNA:CR44667, lncRNA:CR44702, lncRNA:CR44716, lncRNA:CR44727, lncRNA:CR44728, lncRNA:CR44730,
lncRNA:CR44754, lncRNA:CR44759, lncRNA:CR44762, lncRNA:CR44763, lncRNA:CR44809, lncRNA:CR44814, lncRNA:CR44885, lncRNA:CR44888, lncRNA:CR44895, lncRNA:CR44904, lncRNA:CR44933, lncRNA:CR44938, lncRNA:CR44953, lncRNA:CR44966, lncRNA:CR44974, lncRNA:CR44988, lncRNA:CR44999, lncRNA:CR45025, lncRNA:CR45043, lncRNA:CR45166, lncRNA:CR45168, lncRNA:CR45183, lncRNA:CR45187, lncRNA:CR45196, lncRNA:CR45215,
lncRNA:CR45221, lncRNA:CR45241, lncRNA:CR45251, lncRNA:CR45267, lncRNA:CR45277, lncRNA:CR45298, lncRNA:CR45314, lncRNA:CR45364, lncRNA:CR45433, lncRNA:CR45438, lncRNA:CR45444, lncRNA:CR45463, lncRNA:CR45472, lncRNA:CR45473, lncRNA:CR45474, lncRNA:CR45517, lncRNA:CR45530, lncRNA:CR45540, lncRNA:CR45564, lncRNA:CR45582, lncRNA:CR45595, lncRNA:CR45650, lncRNA:CR45661, lncRNA:CR45668, lncRNA:CR45717,
lncRNA:CR45809, lncRNA:CR45953, lncRNA:CR45962, lncRNA:CR45973, lncRNA:CR46009, lncRNA:CR46015, lncRNA:CR46061, lncRNA:CR46064, lncRNA:CR46075, lncRNA:CR46204, lncRNA:CR46243, lncRNA:CR46257, lncRNA:roX1, lncRNA:yar, loco, lok, lola, lolal, Lon, loqs, lost, Lpin, LpR2, Lpt, lqfR,
Lrch, Lrp4, LRR, Lsd-1, LSm1, Lsm10, Lsm11, Lsm12a, LSm3, Lst8, Ltn1, LTV1, lute, lva, LysRS, Lztr1, m-cup, M6, mab-21, Mad1, maf-S, Maf1, mago, MagR, magu,
mahj, Mal-A5, MAN1, Manf, Mapmodulin, Marc, Marcal1, Marf1, mars, mask, Mat1, mats, Mau2, mbc, mbf1, mbl, mbo, mbt, Mccc1, Mccc2, Mcm10, Mcm6, MCPH1, MCTS1, Mdh2,
mdlc, mdu, MED1, MED16, MED18, MED21, MED22, MED24, MED25, MED28, MED30, MED31, MED4, MED8, Mef2, mEFG1, mEFTs, mEFTu2, Megf8, mei-38, Meltrin, mesh, Mesh1, MESK2, Met,
MetRS, MetRS-m, Mettl2, Mettl3, Mfap1, mfas, Mfe2, mfrn, MFS10, MFS15, MFS16, MFS18, MFS3, Mgat1, Mgat3, mgr, Mgtor, mi, mib1, mib2, Mic26-27, Mical, mIF2, milt, Mink,
mino, mio, mip120, mip130, mir-1008, mir-11182, mir-13b-2, mir-2496, mir-275, mir-279, mir-282, mir-2b-2, mir-303, mir-305, mir-318, mir-34, mir-3641, mir-3643, mir-4910, mir-4911, mir-4912, mir-4918, mir-4942, mir-4949, mir-4955,
mir-4977, mir-4981, mir-9378, mir-9384, mir-982, mir-986, mir-994, mir-995, Miro, mirr, Mitofilin, mkg-p, Mkk4, Mkp, MKP-4, Mkp3, Mkrn1, Mks1, mle, MME1, Mmp1, Mms19, Mnat9, mnb, Mnr,
Mob3, Mob4, Mocs1, mod(mdg4), modSP, Moe, mof, moi, mol, Mon1, mon2, mop, mora, morgue, Mos, Mov10, MP1, Mpc1, Mpcp2, Mpp6, Mppe, Mps1, mr, mre11, mRF1,
MRG15, Mrgn1, mri, mrj, Mrm2, mrn, MRP, mRpL1, mRpL11, mRpL13, mRpL18, mRpL19, mRpL21, mRpL22, mRpL23, mRpL24, mRpL28, mRpL30, mRpL35, mRpL36, mRpL37, mRpL38, mRpL40, mRpL42, mRpL45,
mRpL47, mRpL49, mRpL51, mRpL53, mRpL54, mRpL55, mRpL9, mRpS11, mRpS14, mRpS17, mRpS18A, mRpS18C, mRpS2, mRpS21, mRpS22, mRpS25, mRpS26, mRpS28, mRpS29, mRpS30, mRpS6, mRRF2, mrt, mrva, ms(3)K81,
Msh6, msi, msl-1, msl-2, msl-3, msn, mst, Mst36Fa, Mt2, MTA1-like, Mtap, Mtch, mtd, Mthfs, mthl2, mthl3, mthl5, mthl7, mtm, Mtmr6, mTor, Mtpalpha, MTPAP, Mtr4, mtsh,
mtSSB, mtTFB2, mu2, Mul1, Mulk, mura, mus101, mus301, mus304, mus312, mus81, muskelin, mute, Muted, Mvd, Mvk, mxc, Myb, Mybbp1A, Myc, myd, myo, Myo61F, Myo95E, MYPT-75D,
Mys45A, N, Naa15-16, Naa20A, Naa30A, Naa40, Naa60, Naam, Nacalpha, NaCP60E, Nadk1a, Nadk1b, Nadk2, Nadsyn, Nagk, Nak, NANS, Nap1, NaPi-III, NAT1, Naus, Naxd, Nazo, nbs, NC2alpha,
Nca, nclb, ncm, Nct, ND-13B, ND-15, ND-18, ND-23, ND-24, ND-30, ND-51, ND-75, ND-AGGG, ND-B14.5A, ND-B15, ND-B18, ND-B22, ND-B8, ND-MLRQ, ND-MNLL, ND-MWFE, ND-PDSW, Ndc80, neb, Neb-cGP,
Nedd8, nej, NELF-B, Nelf-E, nemy, Neos, Nep1, Nep7, Nepl3, Nepl8, nero, nesd, NetA, Nf-YA, Nf-YB, Nf-YC, Nf1, Nha2, Nhe2, NHP2, NijB, NimC3, Nin, ninaG, Nipped-A,
nito, NK7.1, nkd, NLaz, Nle, Nmd3, Nmda1, nmdyn-D6, nmdyn-D7, Nmnat, Nmt, Nnf1b, Nnk, Nnp-1, Noc1, nocte, nod, noi, nom, Non1, nonA-l, nonC, Nop17l, Nop56, Nop60B,
nopo, Nopp140, Nost, not, Not1, Not3, Np, Npc1a, Npc2b, Npc2e, Npl4, Nrd1, Nrg, nrv2, Ns1, Ns3, NSD, Nse1, Nsf2, nSMase, Nt5a, Nt5b, ntc, Ntf-2, Ntf-2r,
NtR, nub, Nubp2, Nubpl, Nuf2, Nufip, Nup133, Nup154, Nup188, Nup205, Nup358, Nup43, Nup50, Nup54, Nup58, Nup62, Nup98-96, nwk, nxf4, Nxt1, O-fut2, Oatp58Dc, obe, Obp47b, Obp56b,
Obp93a, oc, ocm, Ocrl, Oda, Odj, Oga, Ogdh, Ogg1, ogre, okr, olf186-M, olf413, Oli, opa, Opbp, Optix, or, Or67b, Or9a, orb, orb2, Orc3, Orc4, Orc6,
Orcokinin, Orct, orion, ORMDL, Osbp, Oseg1, Oseg6, Osi2, Ost48, OstDelta, osy, Ote, otk2, oxt, p, p115, p120ctn, p23, p24-1, P32, p38b, p47, P5CDh1, P5cr, pad,
Paf-AHalpha, Paics, pain, Pak, pall, pan, PAN3, Panx, papi, PAPLA1, Papss, par-6, Paris, Parp1, parvin, pasha, pasi2, Pask, Past1, Patj, Patr-1, Patronin, Patsas, pav, Pax,
Pbp45, Pbp49, Pbp95, Pc, Pcf11, pch2, pcm, Pcmt, PCNA, pcs, pcx, Pde11, Pde8, Pdhb, Pdp1, pds5, peb, Pef, PEK, pen-2, peng, Pep, Pex10, Pex11c, Pex12,
Pex13, Pex14, Pex16, Pex5, Pex6, Pfdn2, Pfdn5, Pgam5, Pgant3, Pgant6, PGAP1, PGAP2, PGAP3, Pgd, Pgi, Pgk, Pglym78, PGRP-LF, PGRP-SA, PGS1, ph-p, Phae1, Phax, Phb1, PheRS-m,
Phf5a, Phf7, Phm, phol, phr6-4, Phs, phtf, PI31, Pi3K68D, PICK1, pico, pie, Piezo, PIG-F, PIG-G, PIG-K, PIG-M, PIG-N, PIG-V, PIG-Wa, PIG-Wb, PIG-X, PIG-Z, pigs, Pink1,
pinta, PIP4K, pippin, pira, pit, pita, Pits, pix, Pka-R1, Pka-R2, pkaap, Pkc53E, Plap, Pld3, Pldn, PlexB, pll, Plp, plx, Pmm2, pn, PNKP, Pnn, pnr, pnt,
pnut, Pof, PolA2, PolD1, PolD3, POLDIP2, PolE2, PolE4, PolG2, PolH, PolI, polo, PolQ, Polr1A, Polr1E, Polr1F, Polr2C, Polr2D, Polr2F, Polr2H, Polr2I, Polr2J, Polr2L, Polr3A, Polr3B,
Polr3C, Polr3D, Polr3E, Polr3F, Polr3H, PolrMT, PolZ1, PolZ2, Pop2, Poxm, Pp1-87B, Pp1alpha-96A, Pp2A-29B, Pp4-19C, Ppa, Ppat-Dpck, Ppcs, ppk5, Ppox, PPP4R2r, pps, Ppt1, Ppt2, PpV, pr,
prage, prd1, pre-mod(mdg4)-AB, pre-mod(mdg4)-AD, pre-mod(mdg4)-AE, pre-mod(mdg4)-C, pre-mod(mdg4)-E, pre-mod(mdg4)-U, pre-mod(mdg4)-V, pre-mod(mdg4)-W, pre-mod(mdg4)-X, pre-mod(mdg4)-Y, PRL-1, prod, Prosalpha4, Prosalpha5, Prosalpha6, Prosalpha7, Prosap, Prosbeta1, Prosbeta2R2, Prosbeta5, Prosbeta7, Prp19, Prp31,
Prp38, Prp40, Prp5, Prp6, Prp8, Prx2, Prx3, Prx4, Prx6b, Psa, Psf1, Psf3, Psi, Psn, psq, Pstk, Pten, pths, Ptip, PTP-ER, Ptp4E, Ptp52F, Ptp99A, Ptpmeg, Ptpmeg2,
PTPMT1, Pu, pug, pum, Pus10, Pvf2, Pvr, PXo, pygo, Pym, pyr, pzg, QIL1, qkr54B, qkr58E-1, qkr58E-2, qkr58E-3, qm, Qsox1, qtc, r-l, Rab14, Rab18, Rab19, Rab2,
Rab21, Rab23, Rab26, Rab27, Rab3-GAP, Rab30, Rab3GAP1, Rab4, Rab6, Rab7, Rabex-5, RabGGTa, RabX1, Rad23, rad50, Rae1, Raf, RagA-B, RagC-D, RalGPS, Ranbp21, RanBP3, RanGAP, ranshi, Rap1,
Rap2l, raptor, ras, Ras64B, Ras85D, raskol, rasp, Rassf, RASSF8, Rat1, Ravus, raw, Rb97D, Rbbp5, Rbcn-3A, Rbcn-3B, Rbf, Rbf2, Rbfox1, Rbm13, Rbp1, Rbpn-5, Rbsn-5, Rca1, Rcd-1,
Rcd4, rdgA, rdgB, rdgC, Rdh1, rdog, rdx, rec, RecQ4, RecQ5, ReepB, ref(2)P, Reg-5, Regnase-1, regucalcin, Remo, rempA, Rep, rept, retn, Rev1, RfC3, RfC38, RfC4, Rfx,
rg, Rga, Rgl, Rh4, Rheb, rho-7, Rho1, RhoGAP1A, RhoGAP54D, RhoGAP71E, RhoGAPp190, RhoGEF3, Ric, Rich, rictor, Rif1, Rift, rig, Rilpl, rin, RIOK1, RIOK2, Ripalpha, rl, Rlb1,
Rlip, RluA-2, Rm62, Rme-8, Rnf11, Rnf146, Rnp4F, RnpS1, robl, robls54B, robo1, robo2, Roc1a, rod, Roe1, roh, rols, Rop, roq, row, Rox8, rpk, RpL10, RpL10Ab, RpL12,
RpL13A, RpL14, RpL15, RpL17, RpL18, RpL22, RpL23, RpL23A, RpL24-like, RpL27, RpL29, RpL30, RpL31, RpL32, RpL34a, RpL34b, RpL35, RpL35A, RpL36, RpL36A, RpL37-1, RpL39, RpL4, RpL40, RpL41,
RpL5, RpL6, RpL7, RpL7-like, RpL7A, RpL8, RpL9, RpLP0-like, RpLP1, RpLP2, Rpn1, Rpn10, Rpn11, Rpn2, Rpn5, Rpn6, Rpn7, Rpn8, Rpn9, Rpp14a, Rpp20, Rpp21, Rpp25, RpS10a, RpS10b,
RpS14a, RpS14b, RpS15, RpS15Ab, RpS16, RpS2, RpS20, RpS28b, RpS29, RpS30, RpS3A, RpS6, RpS7, RpS8, Rpt1, Rpt2, Rpt3, Rpt3R, Rpt5, Rpt6, Rrp42, Rrp46, Rrp47, Rrp5, Rrp6,
Rs1, Rsbp15, Rsph1, rswl, Rtc1, Rtca, RtcB, Rtel1, Rtf1, Rtnl1, Rubicon, rumi, rump, rut, rux, RYBP, S, S1P, S2P, S6k, S6kII, S6KL, SA1, Sac1, Saf-B,
Saf6, sage, salm, salr, Sam-S, SamDC, san, Sans, Sap30, Sap47, Sar1, Sarm, Sas-4, Sas-6, Sas10, sav, sax, Sbds, Sbf, Sbp2, Sc2, SC35, SCaMC, scaRNA:MeU5-G38, scaRNA:MeU5-U42,
SCCRO3, SCCRO4, sced, scf, Scgbeta, Scm, scny, ScpX, Scsalpha1, ScsbetaG, scu, sd, SdhA, Sdhaf3, SdhD, Sec10, Sec13, Sec16, Sec23, Sec24AB, Sec24CD, Sec3, Sec31, Sec5, Sec61alpha,
Sec61beta, Sec61gamma, Sec71, Sec8, Secp43, sel, SelG, SelR, senju, Septin1, Septin4, Septin5, Serinc, SerRS, SerRS-m, SerT, Set, Set1, Set2, Set8, Setd3, Setx, SF1, SF2, Sf3b1,
Sf3b2, Sf3b3, Sfp24F, Sgf29, sgg, Sgs3, Sgt1, Sh3beta, shams, Shark, Shawn, Shc, shf, shg, shi, shot, shrb, Shrm, shtd, shv, sicily, sick, side-VII, SIDL, sigmar,
Sik3, Sil1, sima, sina, sip2, sip3, Sirt1, Sirt2, Sirt4, Sirup, Sk1, Ski6, Skp2, SkpB, sktl, sky, sl, slam, Slbp, Slc25A46a, Sld5, sle, slgA, slim, Slip1,
SLIRP1, SLIRP2, sll, Slmap, slmo, slo, sloth1, sloth2, slx1, sm, smash, SmB, SMC1, SMC2, SMC3, SMC5, SMC6, SmD2, SmD3, SmE, SmF, smg, Smg5, Smn, smo,
Smu1, Smurf, Smyd3, Smyd4-1, Smyd4-3, Smyd4-4, Smyd5, Snap24, Snap29, Snapin, sncRNA:204, sncRNA:649, sncRNA:CR43603, SNF4Agamma, Snm1, Snoo, snoRNA:185, snoRNA:229, snoRNA:2R:9445205, snoRNA:2R:9445410, snoRNA:CG31191-a, snoRNA:Dek-a, snoRNA:gcl-a, snoRNA:hts-a, snoRNA:Irbp-a,
snoRNA:Me18S-A469, snoRNA:Me18S-C419, snoRNA:Me28S-A2113, snoRNA:Me28S-A2634a, snoRNA:Me28S-A2634b, snoRNA:Me28S-A2634c, snoRNA:Me28S-A774a, snoRNA:Me28S-A774b, snoRNA:Me28S-U2134b, snoRNA:Or-aca2, snoRNA:Or-aca4, snoRNA:Or-CD8, snoRNA:Psi18S-1086, snoRNA:Psi18S-1275, snoRNA:Psi18S-1295, snoRNA:Psi18S-1347a, snoRNA:Psi18S-1347b, snoRNA:Psi18S-920, snoRNA:Psi28S-1153, snoRNA:Psi28S-1232, snoRNA:Psi28S-2442a, snoRNA:Psi28S-2562, snoRNA:Psi28S-2648, snoRNA:Psi28S-3308, snoRNA:Psi28S-3342,
snoRNA:U49:66Da, Snp, snRNA:U2:34ABc, snRNA:U5:35D, snRNA:U6:96Aa, snRNA:U6:96Ab, snRNA:U6:96Ac, snRNA:U6atac, snRNA:U7, snRNP-U1-70K, snRNP-U1-C, Snx16, Snx21, Snx27, Snx3, snz, Socs16D, Socs36E, Socs44A, Sod2, Sod3, sol, solo, Son, Sos,
sowah, Sox14, Sox15, SoxN, SP1173, sp3, spag, Spag1, SPARC, spartin, spas, Spc105R, Spc25, spdi, SpdS, Spec2, Spf45, spg, spict, spidey, spn-A, spn-E, spn-F, Spn27A, Spn42Da,
Spn42De, Spn55B, Spn77Bb, Spn88Eb, spoon, SppL, Spps, spri, Sps2, Spt-I, Spt20, Spt3, Spt5, Spt7, Sptz, Spx, spz, sqd, sqh, Sqor, sr, Sr-CIV, Sras, Src64B, Srg3,
srl, Srlp, srp, Srp14, Srp19, Srp54k, Srp68, Srpk79D, SrpRbeta, Sry-alpha, Sry-beta, Sry-delta, ss, Ssadh, Sse, ssh, Ssl1, ssp, Ssrp, stac, stau, stc, stck, ste24a, stg,
sti, Stim, Sting, Stip1, stj, stl, stmA, Stoml2, stops, strat, Strica, Strip, Strump, Stt3A, Stt3B, STUB1, sturkopf, stwl, stx, sty, Su(fu), Su(H), su(Hw), Su(var)2-10, Su(var)2-HP2,
Su(var)3-7, Su(z)2, sub, sug, Sugb, Sulf1, Sumo, sunn, superdeath, Sur-8, Surf4, SuUR, Suv3, Svil, svr, SWIP, swm, sws, Swt1, sxc, Sxl, Syn2, Syp, Syt14, Sytalpha,
Syx13, Syx16, Syx17, Syx18, Syx5, Syx7, tacc, Taf1, Taf10, Taf10b, Taf11, Taf12, Taf13, TAF1B, TAF1C-like, Taf2, Taf3, Taf5, Taf6, Tailor, Tak1, Taldo, Tango14, Tango4, Tango5,
Tango6, Tao, tapas, Tapdelta, Targ2, Task7, Taz, Tb, Tbc1d15-17, Tbc1d22, TBC1D5, TBC1d7, Tbca, Tbcb, Tbcc, Tbcd, Tbce, Tbh, Tbp, TBPH, Tcs3, Tcs4, Tcs5, Tdc1, tea,
tef, Tehao, tei, tej, Tektin-C, temp, Ten-m, Tep4, Tes, tex, Tfb4, TfIIA-L, TfIIB, TfIIEalpha, TfIIFalpha, TfIIFbeta, TfIIS, Tg, tgo, Tgs1, Tgt, THADA, tho2, thoc5, Thor,
thr, ThrRS, ths, Tim17b, Tim8, Tim9b, timeout, tinc, tko, tkv, Tl, Tm1, TM9SF2, TM9SF3, TM9SF4, Tmem18, TMEM216, Tmem63, Tmf, Tmhs, Tmtc3, Tmtc4, Tmx3, tna, Tnks,
Tnpo-SR, toc, tok, Toll-7, Tom20, Tom40, Tom70, Top1, Top2, Top3alpha, Top3beta, tos, tou, TP53INP, Tpc1, Tpi, TpnC47D, TppII, Tpr2, Tpt, Traf6, Trap1, trbd, trc, Tre1,
Treh, trem, Trf2, Trf4-1, trh, Trissin, Trm7-32, Trm7-34, Trmt112, Trmt61, tRNA:Ala-AGC-2-1, tRNA:Ala-AGC-2-10, tRNA:Ala-AGC-2-3, tRNA:Ala-AGC-2-8, tRNA:Ala-CGC-1-2, tRNA:Ala-CGC-1-3, tRNA:Arg-ACG-1-10, tRNA:Arg-ACG-1-7, tRNA:Arg-ACG-1-8, tRNA:Arg-ACG-1-9, tRNA:Arg-CCT-1-2, tRNA:Arg-CCT-1-3, tRNA:Arg-TCG-2-1, tRNA:Asn-GTT-1-1, tRNA:Asn-GTT-1-3,
tRNA:Asn-GTT-1-4, tRNA:Asn-GTT-1-6, tRNA:Asn-GTT-1-7, tRNA:Asn-GTT-1-8, tRNA:Asn-GTT-1-9, tRNA:Asp-GTC-1-6, tRNA:Gln-CTG-2-2, tRNA:Gln-CTG-2-3, tRNA:Gln-TTG-1-2, tRNA:Gln-TTG-1-3, tRNA:Glu-CTC-2-3, tRNA:Glu-TTC-1-4, tRNA:Gly-GCC-1-3, tRNA:Gly-TCC-1-1, tRNA:Gly-TCC-2-2, tRNA:His-GTG-1-2, tRNA:His-GTG-1-3, tRNA:Ile-AAT-1-3, tRNA:Ile-AAT-1-4, tRNA:Ile-AAT-1-5, tRNA:Ile-AAT-1-9, tRNA:Ile-TAT-1-1, tRNA:iMet-CAT-1-4, tRNA:iMet-CAT-1-5, tRNA:Leu-AAG-1-1,
tRNA:Leu-AAG-1-4, tRNA:Leu-CAA-2-3, tRNA:Leu-CAG-1-1, tRNA:Leu-TAG-1-2, tRNA:Lys-CTT-1-2, tRNA:Lys-CTT-2-1Psi, tRNA:Lys-TTT-2-1, tRNA:Lys-TTT-2-4, tRNA:Met-CAT-2-1, tRNA:Phe-GAA-1-3, tRNA:Phe-GAA-1-4, tRNA:Phe-GAA-1-5, tRNA:Phe-GAA-1-8, tRNA:Pro-CGG-2-3, tRNA:Ser-CGA-1-1, tRNA:Ser-CGA-1-2, tRNA:Ser-TGA-1-1, tRNA:Ser-TGA-2-1, tRNA:Thr-AGT-1-5, tRNA:Thr-AGT-2-1, tRNA:Thr-TGT-2-3, tRNA:Trp-CCA-2-5, tRNA:Tyr-GTA-1-4, tRNA:Tyr-GTA-1-5, tRNA:Val-AAC-1-1,
tRNA:Val-AAC-2-2, tRNA:Val-AAC-2-3, tRNA:Val-CAC-2-3, tRNA:Val-CAC-2-5, trol, Trp1, Trpgamma, TrpRS, Trs31, Trs33, trsn, trus, TrxT, Ts, Tsc1, Tsf2, Tsf3, Tsp26A, Tsp39D, Tsp42Ea, Tsp42Ef, Tsp42Ej, Tsp86D, Tsp96F, Tspo,
tst, tsu, Ttc1, Ttc19, Ttc7, Ttd14, TTLL4A, TTLL4B, tty, tub, tun, Tusp, twf, twr, tws, twz, tx, Txl, tyn, TyrRS, tzn, U2A, U2af38, U3-55K, U4-U6-60K,
Uba2, Uba4, Uba5, Ubc10, Ubc2, Ubc6, Ubc7, UbcE2M, Ube3a, Ube4B, Ubi-p5E, Ubi-p63E, Ublcp1, Ubr1, Ubr3, Uch-L5, Uck, Ucp4A, udd, Ude, udt, Ufd1, Ufd4, Ufsp1, Ugalt,
Ugt302C1, Ugt35A1, Ugt35D1, Ugt37D1, Ugt49B1, Ugt49C1, Ulp1, Unc-115a, unc-119, unc-4, Unc-76, Unc50, uncNacbeta, und, unk, uno, Unr, upd2, Upf1, Upf2, UQCR-11, UQCR-14, UQCR-6.4, UQCR-C1, UQCR-C2,
UQCR-Q, Urod, Use1, usp, Usp12-46, Usp14, Usp16-45, Usp2, Usp47, Usp8, Utx, Uvrag, Uxs, Uxt, uzip, Vajk1, Vamp7, Vang, Vap33, vari, vas, Vav, veil, velo, ver,
vers, vg, Vha100-1, Vha100-2, Vha13, Vha14-1, Vha16-5, Vha26, Vha36-1, Vha55, Vha68-1, Vha68-2, VhaM9.7-a, VhaM9.7-c, VhaPPA1-1, Vhl, viaf, vib, vig, vih, vir, vir-1, vis, vlc, vls,
Vm26Aa, Vml, vnc, Vps13D, Vps15, Vps16A, Vps16B, Vps2, Vps20, Vps24, Vps25, Vps26, Vps29, Vps33B, Vps37B, Vps39, Vps4, Vps45, Vps52, Vps53, vri, Vrp1, Vsx1, Vsx2, Vta1,
Vti1a, wac, wake, wal, wap, wapl, waw, Wbp2, wcy, wda, Wdfy2, Wdr24, Wdr59, Wdr62, Wee1, wek, wfs1, wg, wge, wit, wls, wmd, woc, wrd, wrm1,
wrm2, WRNexo, Wsck, wuho, wun, wun2, wupA, xit, XNP, Xpac, Xpc, Xpd, Xxylt, yata, yellow-f2, Yip1d1, yki, Ykt6, YME1L, Yod1, Ype, Ythdc1, Zaf1, ZAP3, Zasp66,
zfh1, zfh2, Zif, Zip102B, Zip48C, Zip88E, Zip99C, Zir, Ziz, ZnT49B, ZnT63C, ZnT77C, zpg, zuc, Zw, Zwilch, Zyx
